NKX3-2 (NK3 homeobox 2)
Homo sapiens, ChEA3 tissue library, colon

Content: genes co-expressed with the factor in samples of this tissue

Co-expressed genes (300):
LY6H, OSR1, KIT, GPR20, ETV1, HAND1, NPR3, CTSLP8, DOK6, RP11-513O17.1, GLP2R, ALDH1A2, LGI2, CTSL3P, ANO1, EPHA4, PDE4DIPP1, ADAMTS7P3, NPY, SFRP1, TRAV8-5, COL22A1, MTND3P20, RSPO4, BCHE,
PCDHB17P, SLC18A2, ADGRD1, DPP10, USP40, SGCZ, KRTAP22-2, PRKCQ, ANKS1A, TAFA1, CTSL, RGS7BP, KCNK3, AL049829.1, LYRM2, ZNF728, AMPD3, EDN3, SPOPL, VN1R87P, IBA57, DKK2, F2RL2, CTD-2554C21.1, SRIP2,
GDF10, NFASC, FOXO6, H3-7, PCDHB10, SMCP, PTGIS, DCHS2, ISCA1P3, PROSER1, MYH13, UGT1A12P, RP5-892F13.2, PRKAR2B, MC5R, SEPHS1P6, KANK2, RP11-566K19.5, CACNG4, RP11-130L8.3, CNOT6LP1, THUMPD3P1, IGF2, CLEC11A, GHR,
PENK, BANF1P3, SLC25A15P5, OR6R2P, RP11-51L5.7, NPAS4, KCTD7, SNX25P1, REM1, EPHA3, HOXB4, SHMT1P1, EEF1A1P31, THAP8, SYCE2, BLZF2P, PCDHB7, PABPC4L, CTD-2158P22.1, AC078899.1, RP11-270C12.3, KCNA2, HAND2, RPL6P27, CYP3A52P,
MYBPC2, RP1-313L4.4, NINL, RPS10P3, RP11-231C18.3, FCRLB, CSDC2, PLVAP, CALY, CTC-359D24.3, RP11-174O3.3, HSPB7, NF1P9, CACNA1H, SUMO4, ANGPTL6, NTN1, CLU, GPX1P2, FOXD3, RPS7P11, CAND2, TMOD1, ZNF274, TEX101,
CNTN1, RPL21, GNAQP1, C19orf44, ADRA2B, NPM1P29, JPH4, PDE4C, STARD13, DIP2C, RTL5, PALD1, SLC2A3P4, FXYD6, RSL24D1P1, STON1-GTF2A1L, BHMT2, KCNAB1, GPR52, UGT2B10, ZNF449, LINC02693, CA11, RP11-446E9.1, LURAP1,
SOX15, MYLKP1, IRAG1, GPRASP1, AGFG2, MGP, BRD7P4, GFRA1, PROCA1, SETP5, TUBE1, AC002310.11, SCARA3, FAM120A2P, AC006022.4, UGT2B4, SMPX, TRO, DENND2B, DEFB124, KLHDC8B, PRDM6, RPS7P1, ADAMTS8, DNAJB5,
UGT1A6, HDAC4, LRCH2, OR2L13, RNASE10, RP11-618I10.3, MAP3K14, MAPK4, SSC5D, SUGT1P1, RBPMS, TMEM86A, FGFR1, AC069368.3, PCDHGB5, C3orf70, MDGA1, RNF150, OLFML2B, DLG2, UGT1A9, FRMPD1, LVRN, PRELP, RP11-747H12.3,
TMPRSS11E, COL8A2, UGT2A2, KCNT2, TMEM204, KCNJ12, RP11-1267H10.4, SSR4P1, SPRY4, RP11-15J10.1, ADGRB3, JAM2, KCND1, SNHG33, MAB21L2, CYCSP49, PEG3, CXCL12, PRKCE, ITPR1, STAC, RP11-60C6.8, PRDM8, BLTP3A, RP11-492D6.3,
PDE1A, TRPC1, RPL23A, UBXN2A, COPZ2, TSSK3, CHRDL1, GTF2IRD2P1, EEF1A1P6, BEX4, FNDC1, HTRA3, NACC2, AF131216.1, SESTD1, MROH5, CUX2, C8orf58, EBF4, SRL, TMEM132C, LDB3, TCEANC, NT5C1A, ARHGEF17,
ZFP28, SLC23A2, CDS2, CD200R1, PDZRN3, FAM27E3, TENT5B, JPH2, ADHFE1, VXN, ATP8A2, UMOD, ADGRA2, GPX3, TRIM58, HSPB6, MUPP, KLF15, SNAP47, CRY2, LONRF2, KLHL26, EMC3-AS1, NTRK2, SEMA6C,
RP11-500K19.2, RP11-468N14.4, GTF2A1L, UBAP2, RPL21P122, SOBP, ZMAT1, PBX3, OR5BM1P, NCSTNP1, PEAK3, DMGDH, TACR2, CTA-415G2.2, OSR2, PCDHGC3, RP11-473P24.2, RP11-474L11.3, CRB3P1, RP11-90P16.2, LIPT2, RP11-312P21.2, ZNF248, GPRASP2, RPL13AP25
